# GCUGGGG

Organism: Homo sapiens
Source: miEAA, miRBase Seed family mature

microRNAs (1):
- hsa-miR-4731-5p
